# abnormal actin cortical patch organization

Organism: Schizosaccharomyces pombe
Source: PomBase single-locus phenotype annotations

A cellular process phenotype observed in the vegetative growth phase of the life cycle in which actin cortical patch organization is abnormal. The process normally results in the assembly, arrangement of constituent parts, or disassembly of an actin cortical patch.

Genes whose perturbation gives this phenotype (2):
- for3 (formin For3): for3delta (deletion, cell growth assay) PMID:11696322
- its3 (1-phosphatidylinositol-4-phosphate 5-kinase): its3-1 (amino_acid_mutation, Not assayed or wild type, microscopy) PMID:10950958

Further genes annotated to more specific terms (3):
act1 myo1 dip1

Identifier: FYPO:0000790
Synonyms: abnormal actin cortical patch organisation; abnormal actin cortical patch organization during vegetative growth; abnormal actin patch organization; abnormal F-actin patch organization
Parent terms: is a abnormal actin cytoskeleton organization during vegetative growth; is a abnormal cellular component assembly during vegetative growth
Child terms with annotated genes: abnormal actin cortical patch assembly (3)
